acid-thiol ligase activity
Xenopus tropicalis, Gene Ontology annotations

Catalysis of the joining of an acid and a thiol via a carbon-sulfur bond, with the concomitant hydrolysis of the diphosphate bond in ATP or a similar triphosphate.

Identifier: GO:0016878
Parent terms: is a ligase activity, forming carbon-sulfur bonds
Child terms with annotated genes: fatty acid ligase activity (19); CoA-ligase activity (23)
Aspect: molecular function
Evidence codes: IEA electronic annotation

Genes annotated directly (2):
- acss1 (acyl-CoA synthetase short chain family member 1): enables, IEA
- acsm3 (acyl-CoA synthetase medium chain family member 3): enables, IEA

Further genes annotated to more specific terms (21):
acsl3, suclg2, acsl5, acsf2, slc27a6, acsbg2, slc27a3, acss3, acsl1, acsl6, suclg1, slc27a4, sucla2, acsf3, aacs, LOC100494473, acss2, acss2.2, acsbg1, acsl4, slc27a2
